Organism: Mus musculus
Source: miEAA, GO Annotations indirect mature

microRNAs (11):
- mmu-miR-223-3p
- mmu-miR-7b-5p
- mmu-miR-324-3p
- mmu-miR-3065-5p
- mmu-miR-122-5p
- mmu-miR-15a-5p
- mmu-miR-301b-3p
- mmu-miR-9-5p
- mmu-miR-19b-3p
- mmu-miR-136-5p
- mmu-miR-181a-5p

microRNA set: histone H3-K4 trimethylation (GO:0080182)
